Organism: Homo sapiens
Source: miEAA, GO Annotations indirect mature

microRNAs (404):
hsa-let-7a-3p hsa-let-7a-5p hsa-let-7b-5p hsa-let-7e-5p hsa-miR-1-3p hsa-miR-100-5p hsa-miR-101-3p hsa-miR-103a-3p hsa-miR-107 hsa-miR-10a-5p hsa-miR-10b-3p hsa-miR-10b-5p hsa-miR-1207-5p hsa-miR-1226-3p hsa-miR-122b-5p hsa-miR-1233-5p hsa-miR-1234-3p hsa-miR-1236-3p hsa-miR-124-3p hsa-miR-124-5p hsa-miR-1245a hsa-miR-1252-3p hsa-miR-125a-5p hsa-miR-125b-2-3p hsa-miR-125b-5p
hsa-miR-1262 hsa-miR-1273h-5p hsa-miR-1277-5p hsa-miR-128-3p hsa-miR-1281 hsa-miR-1293 hsa-miR-1305 hsa-miR-1307-3p hsa-miR-130a-3p hsa-miR-134-5p hsa-miR-1343-3p hsa-miR-135a-5p hsa-miR-135b-5p hsa-miR-137-3p hsa-miR-141-3p hsa-miR-142-3p hsa-miR-145-5p hsa-miR-146a-5p hsa-miR-146b-5p hsa-miR-149-3p hsa-miR-150-3p hsa-miR-150-5p hsa-miR-152-3p hsa-miR-155-5p hsa-miR-15a-5p
hsa-miR-181a-3p hsa-miR-181a-5p hsa-miR-181c-5p hsa-miR-1827 hsa-miR-183-3p hsa-miR-183-5p hsa-miR-185-5p hsa-miR-186-5p hsa-miR-1909-3p hsa-miR-192-5p hsa-miR-193b-3p hsa-miR-193b-5p hsa-miR-196a-5p hsa-miR-196b-5p hsa-miR-197-3p hsa-miR-199b-5p hsa-miR-19a-3p hsa-miR-19b-3p hsa-miR-200a-3p hsa-miR-200a-5p hsa-miR-203a-3p hsa-miR-205-3p hsa-miR-2054 hsa-miR-206 hsa-miR-20a-5p
hsa-miR-21-5p hsa-miR-2113 hsa-miR-214-3p hsa-miR-215-5p hsa-miR-216b-5p hsa-miR-217-5p hsa-miR-218-5p hsa-miR-221-3p hsa-miR-221-5p hsa-miR-222-3p hsa-miR-23a-5p hsa-miR-23b-3p hsa-miR-23b-5p hsa-miR-24-3p hsa-miR-25-3p hsa-miR-25-5p hsa-miR-26a-5p hsa-miR-26b-5p hsa-miR-27b-3p hsa-miR-29a-3p hsa-miR-29b-1-5p hsa-miR-29b-3p hsa-miR-29c-3p hsa-miR-302a-3p hsa-miR-3065-5p
hsa-miR-30a-5p hsa-miR-30b-3p hsa-miR-30b-5p hsa-miR-30c-1-3p hsa-miR-30c-2-3p hsa-miR-30c-5p hsa-miR-30d-5p hsa-miR-30e-5p hsa-miR-3116 hsa-miR-3122 hsa-miR-3133 hsa-miR-3144-3p hsa-miR-3150b-3p hsa-miR-3152-3p hsa-miR-3156-5p hsa-miR-3162-3p hsa-miR-3163 hsa-miR-3165 hsa-miR-3170 hsa-miR-3190-5p hsa-miR-32-5p hsa-miR-3201 hsa-miR-320a-3p hsa-miR-329-3p hsa-miR-331-3p
hsa-miR-335-5p hsa-miR-339-5p hsa-miR-33a-3p hsa-miR-340-5p hsa-miR-34a-3p hsa-miR-34a-5p hsa-miR-34b-3p hsa-miR-34b-5p hsa-miR-34c-3p hsa-miR-34c-5p hsa-miR-3612 hsa-miR-3613-3p hsa-miR-3613-5p hsa-miR-362-3p hsa-miR-3620-3p hsa-miR-363-5p hsa-miR-3660 hsa-miR-3662 hsa-miR-367-3p hsa-miR-3672 hsa-miR-3675-3p hsa-miR-3686 hsa-miR-3688-5p hsa-miR-3689a-3p hsa-miR-3689b-3p
hsa-miR-3689c hsa-miR-3689d hsa-miR-369-3p hsa-miR-3691-3p hsa-miR-370-3p hsa-miR-371a-5p hsa-miR-371b-5p hsa-miR-372-5p hsa-miR-373-5p hsa-miR-374a-5p hsa-miR-374b-5p hsa-miR-374c-5p hsa-miR-375-3p hsa-miR-377-5p hsa-miR-3913-5p hsa-miR-3926 hsa-miR-3929 hsa-miR-3937 hsa-miR-3941 hsa-miR-3973 hsa-miR-3974 hsa-miR-409-3p hsa-miR-411-5p hsa-miR-421 hsa-miR-4254
hsa-miR-4255 hsa-miR-4263 hsa-miR-4269 hsa-miR-4279 hsa-miR-4282 hsa-miR-4284 hsa-miR-4305 hsa-miR-4306 hsa-miR-4308 hsa-miR-4423-5p hsa-miR-4433a-3p hsa-miR-4443 hsa-miR-4457 hsa-miR-4474-3p hsa-miR-4478 hsa-miR-4483 hsa-miR-4485-5p hsa-miR-4490 hsa-miR-4504 hsa-miR-450a-1-3p hsa-miR-4514 hsa-miR-4524b-3p hsa-miR-4526 hsa-miR-454-3p hsa-miR-455-3p
hsa-miR-4635 hsa-miR-4638-5p hsa-miR-4639-3p hsa-miR-4644 hsa-miR-4649-3p hsa-miR-4654 hsa-miR-4659a-3p hsa-miR-4659b-3p hsa-miR-466 hsa-miR-4672 hsa-miR-4678 hsa-miR-4683 hsa-miR-4692 hsa-miR-4695-5p hsa-miR-4701-3p hsa-miR-4719 hsa-miR-4722-5p hsa-miR-4728-5p hsa-miR-4733-5p hsa-miR-4735-5p hsa-miR-4738-3p hsa-miR-4742-5p hsa-miR-4747-5p hsa-miR-4753-3p hsa-miR-4763-3p
hsa-miR-4765 hsa-miR-4768-3p hsa-miR-4768-5p hsa-miR-4769-5p hsa-miR-4772-3p hsa-miR-4774-5p hsa-miR-4778-5p hsa-miR-4784 hsa-miR-4786-5p hsa-miR-4789-3p hsa-miR-4791 hsa-miR-4793-5p hsa-miR-4794 hsa-miR-4797-5p hsa-miR-484 hsa-miR-485-3p hsa-miR-485-5p hsa-miR-486-3p hsa-miR-495-3p hsa-miR-495-5p hsa-miR-5008-5p hsa-miR-5010-3p hsa-miR-505-3p hsa-miR-506-5p hsa-miR-509-3p
hsa-miR-512-5p hsa-miR-513b-5p hsa-miR-517-5p hsa-miR-5196-5p hsa-miR-520g-3p hsa-miR-520h hsa-miR-532-3p hsa-miR-539-3p hsa-miR-542-3p hsa-miR-548ac hsa-miR-548ae-3p hsa-miR-548ah-3p hsa-miR-548aj-3p hsa-miR-548am-3p hsa-miR-548ao-5p hsa-miR-548aq-3p hsa-miR-548ax hsa-miR-548bb-3p hsa-miR-548d-3p hsa-miR-548h-3p hsa-miR-548j-3p hsa-miR-548l hsa-miR-548m hsa-miR-548s hsa-miR-548x-3p
hsa-miR-548z hsa-miR-549a-3p hsa-miR-552-3p hsa-miR-5571-5p hsa-miR-5580-3p hsa-miR-5586-3p hsa-miR-5684 hsa-miR-5688 hsa-miR-5692a hsa-miR-5692b hsa-miR-5692c hsa-miR-576-5p hsa-miR-603 hsa-miR-607 hsa-miR-6074 hsa-miR-6076 hsa-miR-6086 hsa-miR-615-3p hsa-miR-616-5p hsa-miR-624-3p hsa-miR-634 hsa-miR-640 hsa-miR-642a-3p hsa-miR-642b-3p hsa-miR-6499-3p
hsa-miR-650 hsa-miR-6502-3p hsa-miR-6512-3p hsa-miR-6513-3p hsa-miR-6513-5p hsa-miR-6514-3p hsa-miR-6515-3p hsa-miR-6516-5p hsa-miR-655-3p hsa-miR-658 hsa-miR-660-3p hsa-miR-661 hsa-miR-663a hsa-miR-664a-5p hsa-miR-665 hsa-miR-6715b-5p hsa-miR-6719-3p hsa-miR-6720-5p hsa-miR-6721-5p hsa-miR-6722-3p hsa-miR-6730-3p hsa-miR-6736-5p hsa-miR-6741-3p hsa-miR-6742-3p hsa-miR-6745
hsa-miR-6746-5p hsa-miR-6748-5p hsa-miR-6755-5p hsa-miR-6756-5p hsa-miR-6766-5p hsa-miR-6768-5p hsa-miR-6769a-5p hsa-miR-6769b-5p hsa-miR-6771-5p hsa-miR-6773-3p hsa-miR-6776-5p hsa-miR-6779-5p hsa-miR-6780a-5p hsa-miR-6783-3p hsa-miR-6785-5p hsa-miR-6788-5p hsa-miR-6790-3p hsa-miR-6791-3p hsa-miR-6797-3p hsa-miR-6799-5p hsa-miR-6801-5p hsa-miR-6805-5p hsa-miR-6807-3p hsa-miR-6807-5p hsa-miR-6808-5p
hsa-miR-6809-3p hsa-miR-6812-3p hsa-miR-6821-3p hsa-miR-6825-5p hsa-miR-6829-3p hsa-miR-6832-5p hsa-miR-6833-3p hsa-miR-6849-3p hsa-miR-6851-5p hsa-miR-6852-5p hsa-miR-6855-5p hsa-miR-6864-3p hsa-miR-6869-5p hsa-miR-6875-3p hsa-miR-6879-3p hsa-miR-6880-5p hsa-miR-6883-5p hsa-miR-6884-5p hsa-miR-6888-5p hsa-miR-6890-3p hsa-miR-6890-5p hsa-miR-6893-5p hsa-miR-6894-3p hsa-miR-7-5p hsa-miR-7106-5p
hsa-miR-7107-5p hsa-miR-7108-5p hsa-miR-7153-5p hsa-miR-7159-5p hsa-miR-7160-5p hsa-miR-7161-3p hsa-miR-744-5p hsa-miR-759 hsa-miR-765 hsa-miR-766-3p hsa-miR-7847-3p hsa-miR-7849-3p hsa-miR-8062 hsa-miR-8063 hsa-miR-8071 hsa-miR-8073 hsa-miR-8079 hsa-miR-8485 hsa-miR-873-3p hsa-miR-875-5p hsa-miR-877-5p hsa-miR-885-5p hsa-miR-887-5p hsa-miR-889-3p hsa-miR-891a-3p
hsa-miR-92a-3p hsa-miR-939-3p hsa-miR-940 hsa-miR-98-5p

microRNA set: stem cell population maintenance (GO:0019827)
